microRNA set: UUAAGCA
Species: Homo sapiens
Database: miEAA, miRBase Seed family mature

microRNAs (1):
- hsa-miR-4503
